COMMD7
Homo sapiens, Enrichr library huMAP

Set type: proteins that physically interact with the named protein or belong to its complex
Resource: http://proteincomplexes.org/

Genes (12):
- CCDC22 (CCC complex scaffolding subunit CCDC22)
- CCDC93 (CCC complex scaffolding subunit CCDC93)
- COMMD1 (copper metabolism domain containing 1)
- COMMD10 (COMM domain containing 10)
- COMMD2 (COMM domain containing 2)
- COMMD3 (COMM domain containing 3)
- COMMD4 (COMM domain containing 4)
- COMMD5 (COMM domain containing 5)
- COMMD8 (COMM domain containing 8)
- COMMD9 (COMM domain containing 9)
- DENND10 (DENN domain containing 10)
- VPS29 (VPS29 retromer complex component)
